POU4F3 (POU class 4 homeobox 3)
Homo sapiens, ChEA3, Enrichr query co-occurrence library

Content: the 300 genes that most often appear with the factor in gene lists submitted for enrichment analysis

Co-occurring genes (291):
SLC6A2, POU4F2, GFI1, LHFPL3, LGALSL, CACNA1A, POU4F1, BARHL1, ATOH1, LHX3, PCDH8, ISL1, TRPM2, GBX2, PAX9, BDNF, INSM1, FOXD3, PAX5, PITX2, IRX1, ALX4, GSX1, PAX2, PLPPR3,
SHOX2, TLX3, EN1, ONECUT2, FEZF2, WT1, NEUROD1, FOXA2, TBX4, OSER1, SOX14, CDH4, SOX1, ONECUT1, OTP, OTX2, GHSR, FOXB1, PAX1, CBLN1, GALR1, SOX17, NEFM, IRX2, TLX1,
DPP6, BARHL2, EMX2, MOCOS, LHX1, FOXG1, LPAR1, DMRTA2, EGR1, EGR2, FOS, NEFL, LHX8, IGSF21, OLIG3, LMX1A, BHLHE23, EGR4, MGAT5B, PTF1A, NR5A1, PAX7, EVX1, NR2E1, POU3F3,
LMX1B, TBX15, LHX5, ATF3, LHX2, PDGFRA, GSC, EN2, PAX3, NXPH1, SKOR1, ZIC1, PITX1, TBX5, HMX1, CYP26B1, TBX20, SIX6, IRX4, TBX2, BARX1, GATA6, NR2F2, EOMES, GATA4,
SOX2, EGR3, LHX4, PAX6, TBXT, RBFOX1, CACNA1B, UNCX, FOXC2, ISL2, NPPC, SIX1, HOXC13, ADCYAP1, PCSK1, SORCS3, HOXD9, POU3F2, CACNA1E, CHD6, GATA3, PHOX2B, AURKB, SCRT1, RGS18,
PROX1, NR4A2, ADRA2C, ASCL1, ALX1, GAD2, HOXD11, BHLHE40, ZIC4, CDH23, LHX9, FOXA1, CDH19, ESPN, OLIG2, ADRA2A, NEUROG2, PRDM16, PHOX2A, GFRA1, POU3F1, NPTX2, LGALS12, MSX2, FGF8,
TAC1, EBF1, PRKRA, LOXL2, GRIK3, PRDM13, CXCL10, IRX3, HAND1, TWIST1, FOXC1, NR2F1, EBF2, TINAGL1, NEUROG1, SLC17A6, DPYSL2, OTX1, LBX1, MAFB, MYOD1, ANK1, ACTA1, NEUROG3, TBX1,
SLC32A1, GSX2, DLX5, HIC1, PRMT8, TLX2, SALL1, ESR1, TBX21, SOX11, PCDH17, HLX, HOXD10, CUX2, CHGA, DRGX, CHAT, TBR1, RUNX1T1, FZD9, HS3ST2, BCL11B, DMRT1, ESRRG, KLF4,
DLEC1, HOXB13, ADCY8, CELF4, FEV, SRRM4, ADRA1D, TFAP2B, NPAS4, C1QL2, DLX1, MRTFA, CASZ1, GABRB3, ST8SIA3, LHX6, WNT3, TFAP2A, HOXD12, FOXJ1, FOXF2, HOXD1, CDX2, HAND2, CELSR3,
ABTB3, FSTL4, SMIM29, CRMP1, TBX3, PDHX, ASIC2, GDNF, KCNK12, PRDM12, LIN28A, HTR1B, GRIK5, LEF1, PXDN, NTM, EYA4, INSM2, EFNA2, HOXD8, NRXN1, CYP26A1, HHAT, FOXE1, HOOK2,
NTF3, HOXA5, SHANK2, RASD2, MMP25, CARTPT, SIM2, NR5A2, SP5, FOXL1, TCF21, HOXC4, MECOM, ELAVL2, SLC8A2, DLGAP2, SCN11A, ESRRB, DLK1, GRM4, SALL3, MSX1, GATA2, ZBTB16, SLC18A3,
GRIN2A, CPA4, HOXA2, NEFH, VAX1, MNX1, CNTNAP2, DBX1, FOXD1, RPRM, DLX2, TAL1, CPEB1, SIX2, FOXF1, PTPRN2
